GO term: monocarboxylic acid biosynthetic process
Species: Saccharomyces cerevisiae S288C
Database: Gene Ontology annotations
Description: The chemical reactions and pathways resulting in the formation of monocarboxylic acids, any organic acid containing one carboxyl (-COOH) group.
Identifier: GO:0072330
Synonyms: monocarboxylic acid anabolism; monocarboxylic acid biosynthesis; monocarboxylic acid formation; monocarboxylic acid synthesis
Parent terms: is a monocarboxylic acid metabolic process; is a carboxylic acid biosynthetic process
Child terms with annotated genes: fatty acid biosynthetic process (24); 4-aminobenzoate biosynthetic process (1); biotin biosynthetic process (8); pantothenate biosynthetic process (4); lactate biosynthetic process (1); acetate biosynthetic process (4); kynurenic acid biosynthetic process (1)
Aspect: biological process
Evidence codes: IEA electronic annotation

Genes annotated directly (1):
- ECM31 (3-methyl-2-oxobutanoate hydroxymethyltransferase): involved in, IEA

Further genes annotated to more specific terms (42):
OAR1 TMA17 ELO2 FAS1 ALD5 MGL2 BIO4 BIO5 BNA3 HTD2 TES1 ACB1 DLD3 ELO3 HFA1 PHS1 ABZ1 ISA1 IFA38 ACC1 BIO2 EEB1 ISA2 PAN5 PAN6
BIO1 ACP1 BIO6 MCT1 BIO3 TSC13 CEM1 FAS2 FMS1 ELO1 ALD4 TDA9 LIP5 ETR1 ALD6 EHT1 OLE1
